Organism: Homo sapiens
Source: Enrichr library ProteomicsDB 2020
Set type: proteins with high abundance in a cell line or tissue by mass spectrometry
Resource: https://www.proteomicsdb.org/

Genes (229):
ACAT1, ACO1, ADAT1, AFAP1, AGAP2, AHDC1, AKR1B1, ALCAM, ANLN, ANP32A, ANP32B, ANXA5, ANXA6, AP2B1, APBB2, ARHGAP29, ARHGAP39, ASB3, ASPM, ATL3, ATP10D, ATP11A, AXL, BAP1, BARD1,
BCOR, BIRC2, BPTF, C5, CACYBP, CALB2, CALR, CAPN2, CASZ1, CBFA2T2, CBL, CBR1, CBR3, CCDC102A, CD151, CD44, CDH13, CDH2, CENPH, CKAP4, CLGN, CLIC1, CLTC, CLTCL1, CNN3,
COL12A1, COL1A2, COL6A3, COPB1, COPG1, COXFA4L3, CPA4, CPNE1, CSE1L, CSPP1, CUL5, DAB2, DCK, DDAH2, DHRSX, DLG1, DNAJB1, DNAJB4, ECE1, EEF2, EIF5, ELOVL5, EPC1, EPS8, EVI5,
F3, FAAP100, FAM114A1, FBXO11, FCER1G, FER1L4, FHIP2B, FLCN, FLNA, FLNC, GANAB, GCLM, GFPT2, GLIPR1, GOLT1B, GTF2IRD1, HDLBP, HMGB1, HMGB2, HSD17B12, HSP90AA1, HSP90AA4P, HSP90AB1, HSP90AB2P, HSP90B1,
HSPA8, HSPH1, HYI, HYOU1, IER3IP1, IPO5, IPO7, IQGAP1, ITGA2, ITGA3, ITGB1, ITGB8, KDM6A, KIF5B, KPNB1, L1CAM, LAMP1, LAMP2, LARP6, LATS1, LMTK2, LYSMD1, LYST, MANSC1, MAPKAP1,
MAPRE1, MARCKS, MATN2, MAVS, MB21D2, MBOAT7, MCC, MICAL2, MPP2, MRPL46, MSH5, MYH9, MYO1C, NAA25, NAMPT, NAP1L1, NARF, NCAPG, NDEL1, NEB, P4HB, P4HTM, PCMTD1, PCNA, PDCD6IP,
PHF12, PHF21A, PHLDB1, PICALM, PKM, PKN2, PLOD2, PLS3, PLXNA2, PMM1, POLI, PPP4R1, PRC1, PSME2, PSMF1, PSMG2, PTK2, QSOX2, RAB34, RALGPS2, RAPH1, RASA1, REST, RGL2, RIC8A,
ROS1, SARS1, SBDS, SEC24D, SENP6, SEPTIN11, SH3BP4, SH3RF1, SIK2, SLC25A6, SLC35F2, SLC39A14, SND1, SNX14, SPATA2, SPIRE1, SREBF2, STARD13, STIP1, STON2, SUPT6H, TARS1, TBX3, TEAD1, TGM2,
THY1, TMEM41B, TNPO1, TNRC18, TNRC6C, TPCN1, TPM4, TPRG1L, TRERF1, TRIM4, TSPAN4, TTC21B, TUBB, TUBB4B, UBA1, UBE3C, UBE3D, UBN2, USO1, USP22, USP40, VAPA, VCP, XPO1, YAP1,
YWHAE, YWHAZ, ZBTB2, ZBTB44

Set: Breast MDA-MB-231 BTO:0000815 P002772-1
